histone H2B ubiquitin ligase activity
Drosophila melanogaster, Gene Ontology annotations

Catalysis of the transfer of ubiquitin to a histone H2B substrate.

Identifier: GO:0141054
Parent terms: is a histone ubiquitin ligase activity
Aspect: molecular function
Evidence codes: IDA direct assay

Genes annotated directly (1):
- msl-2 (male-specific lethal 2): enables, IDA PMID:27580037
